# anterograde transport variant

Organism: Caenorhabditis elegans
Source: WormBase phenotype annotations

Any variation in the directed movement of organelles or molecules along microtubules from the cell body toward the cell periphery in nerve cell axons, compared to control.

Genes whose perturbation gives this phenotype (3):
- mcu-1 (Calcium uniporter protein, mitochondrial): (allele) WBPaper00066617
- unc-115 (Actin-binding lim zn-finger protein limatin involved in axon guidance): (allele) WBPaper00066048
- unc-116 (Kinesin heavy chain): (RNAi) WBPaper00044618

Further genes annotated to more specific terms (5):
- osm-3 (Osmotic avoidance abnormal protein 3)
- par-1 (Serine/threonine-protein kinase par-1)
- unc-18 (Acetylcholine regulator unc-18)
- unc-69 (Short coiled-coil protein;Short coiled-coil protein homolog)
- unc-76 (MitMem_reg domain-containing protein;UNC-76)

Identifier: WBPhenotype:0001477
Parent terms: is a neuron physiology phenotype
Child terms with annotated genes: anterograde transport defective (5)
